integrin-mediated signaling pathway
Sus scrofa, Gene Ontology annotations

The series of molecular signals initiated by an extracellular ligand binding to an integrin on the surface of a target cell, and ending with the regulation of a downstream cellular process, e.g. transcription.

Identifier: GO:0007229
Synonyms: integrin-mediated signalling pathway
Parent terms: is a cell surface receptor signaling pathway
Aspect: biological process
Evidence codes: IBA biological aspect of ancestor; IEA electronic annotation; IMP mutant phenotype; ISS sequence or structural similarity

Genes annotated directly (4):
- ITGB2 (integrin subunit beta 2): involved in, IMP (occurs in neutrophil) PMID:25453580; IBA; IEA
- SYK (spleen associated tyrosine kinase): involved in, IEA; ISS
- PTN (pleiotrophin): involved in, ISS; IEA
- NME2 (NME/NM23 nucleoside diphosphate kinase 2): involved in, ISS

Genes annotated directly: involved in, IBA (13):
ITGA1 ITGA2B ITGA3 ITGA7 ITGA8 ITGAD ITGAE ITGAL ITGB6 ITGB7 ITGBL1 MPIG6B THY1

Genes annotated directly: involved in, IEA (21):
CCN1, CDC42, CDH17, CUL3, FCER1G, FERMT1, FERMT2, FERMT3, FN1, ISG15, ITGB3, LAMA5, MADCAM1, NRP1, PTK2B, SRC, TEC, TLN1, TYROBP, VTN, ZNF304

Genes annotated directly: involved in, IBA; IEA (13):
- ITGB5 (integrin subunit beta 5)
- ITGAV (integrin subunit alpha V)
- ITGA10 (integrin subunit alpha 10)
- ZYX (zyxin)
- ITGA11 (integrin subunit alpha 11)
- ITGA2 (integrin subunit alpha 2)
- ILK (integrin linked kinase)
- ITGA5 (integrin subunit alpha 5)
- ABL1 (ABL proto-oncogene 1, non-receptor tyrosine kinase)
- ADAM15 (ADAM metallopeptidase domain 15)
- SEMA7A (semaphorin 7A)
- FGR (FGR proto-oncogene, Src family tyrosine kinase)
- ITGB1 (integrin subunit beta 1)

Genes annotated directly: involved in, IEA; IBA (4):
- PRAM1 (PML-RARA regulated adaptor molecule 1)
- FYB1 (FYN binding protein 1)
- ITGB4 (integrin subunit beta 4)
- FYB2 (FYN binding protein 2)
